Organism: Homo sapiens
Source: DISEASES (Jensen lab), knowledge channel; confidence from 1 to 5

Genes annotated directly (3):
- NPPA (natriuretic peptide A): confidence 4, AmyCo; UniProtKB-KW | confidence 5, MedlinePlus
- TBX5 (T-box transcription factor 5): confidence 4, UniProtKB-KW
- ZFHX3 (zinc finger homeobox 3): confidence 4, UniProtKB-KW

Genes annotated directly: confidence 5, MedlinePlus | confidence 4, UniProtKB-KW (19):
- ABCC9 (ATP binding cassette subfamily C member 9)
- CACNA1C (calcium voltage-gated channel subunit alpha1 C)
- CACNB2 (calcium voltage-gated channel auxiliary subunit beta 2)
- GJA5 (gap junction protein alpha 5)
- GPD1L (glycerol-3-phosphate dehydrogenase 1 like)
- HCN4 (hyperpolarization activated cyclic nucleotide gated potassium channel 4)
- KCNA5 (potassium voltage-gated channel subfamily A member 5)
- KCND3 (potassium voltage-gated channel subfamily D member 3)
- KCNE2 (potassium voltage-gated channel subfamily E regulatory subunit 2)
- KCNE3 (potassium voltage-gated channel subfamily E regulatory subunit 3)
- KCNJ2 (potassium inwardly rectifying channel subfamily J member 2)
- KCNQ1 (potassium voltage-gated channel subfamily Q member 1)
- MYL4 (myosin light chain 4)
- NUP155 (nucleoporin 155)
- SCN1B (sodium voltage-gated channel beta subunit 1)
- SCN2B (sodium voltage-gated channel beta subunit 2)
- SCN3B (sodium voltage-gated channel beta subunit 3)
- SCN4B (sodium voltage-gated channel beta subunit 4)
- SCN5A (sodium voltage-gated channel alpha subunit 5)

Genes annotated directly: confidence 5, MedlinePlus (17):
- CACNA2D1 (calcium voltage-gated channel auxiliary subunit alpha2delta 1)
- CALM1 (calmodulin 1)
- CALM2 (calmodulin 2)
- CALM3 (calmodulin 3)
- CASQ2 (calsequestrin 2)
- KCNE5 (potassium voltage-gated channel subfamily E regulatory subunit 5)
- KCNH2 (potassium voltage-gated channel subfamily H member 2)
- KCNJ8 (potassium inwardly rectifying channel subfamily J member 8)
- LMNA (lamin A/C)
- MYH6 (myosin heavy chain 6)
- NKX2-5 (NK2 homeobox 5)
- PRKAG2 (protein kinase AMP-activated non-catalytic subunit gamma 2)
- RANGRF (RAN guanine nucleotide release factor)
- RYR2 (ryanodine receptor 2)
- SLMAP (sarcolemma associated protein)
- TECRL (trans-2,3-enoyl-CoA reductase like)
- TRPM4 (transient receptor potential cation channel subfamily M member 4)

Term: ICD10:I459
